Organism: Homo sapiens
Source: Harmonizome
Gene-disease associations sourced from curated repositories, GWAS catalogues, animal models and the scientific literature

## Recurrent Anaplastic Large Cell Lymphoma
Genes: TNFRSF8

## Non-Occlusive Mesenteric Ischemia
Genes: FGF23

## Internal Lesion
Genes: CPA1

## Cantu Syndrome
Genes: ABCC9, GH1, KCNJ8, MED23

## Hereditary Glomangioma
Genes: FGF2

## Anterior Segment Anomalies And Cataract
Genes: EYA1

## Lysosomal Beta-Mannosidase Deficiency
Genes: MANBA

## Dominant Drusen
Genes: EFEMP1, PRPH, PRPH2, TST

## Other Hyperaldosteronism
Genes: BSND, CLCNKA, KCNJ1, SLC12A1

## 4Q Partial Monosomy Syndrome
Genes: CHD7

## Cervical Meningomyelocele
Genes: MTHFR

## Hereditary Stomatocytosis
Genes: MPZ, SLC4A1, STOM, STOML1, STOML3

## Strongyloidiasis
A parasitic helminthiasis infectious disease that involves infection of the intestine, lungs, skin and central nervous system with nematode Strongyloides stercoralis. (Human Disease Ontology, DOID_10955)
Genes: HLA-DRB1, LAMP3, LSAMP, TGFB1

## Complicated Skin And Skin Structure Infection
Genes: SLC9A6

## De Vaal'S Syndrome
Genes: AK2

## Inflammation
Genes: IL6

## Follicular Carcinoma, Clear Cell
Genes: TP53

## Adrenal Insufficiency, Congenital
Genes: CYP11A1, NNT, POMC

## Cervical Syndrome
Genes: EYA1

## Autoimmune Lung Disease
Genes: BCL2, CSF2, RUNX1

## Central Nervous System Candidiasis
Genes: CARD9

## Other Headache Syndrome
Genes: ATXN2, SH2B3

## 8P11.2 Deletion Syndrome
Genes: ANK1

## Rhombencephalosynapsis
Genes: ADGRL2, L1CAM, LMX1A, ZIC2

## Palmoplantar Keratoderma With Deafness
Genes: MT-CO1, GJB2

## Other Dermatoses
Genes: FYN

## Hepatoma Resectable
Genes: ALB, FGF19, FGFR4, HSPA5, KLB, VEGFA

## Late Onset Epilepsy
Genes: APOE, CACNA1C, GLO1, SCN2A

## Male Germ Cell Tumor
Genes: BCL10, DICER1, FAS, KIT, TP53

## Chronic Autoimmune Urticaria
Genes: IL1A, IL1B, IRF9, OSMR, STAT3


Collection: DisGeNET Gene-Disease Associations
